Organism: Homo sapiens
Source: Orphanet rare diseases and associated genes

Associated genes (18):
- BFSP1 (beaded filament structural protein 1): disease-causing germline mutation(s), PMID:24379646
- CRYAA (crystallin alpha A): disease-causing germline mutation(s), PMID:19390652 PMID:24074001 PMID:24384146
- CRYAB (crystallin alpha B): disease-causing germline mutation(s), PMID:19597569 PMID:24384146 PMID:26622071
- CRYBA1 (crystallin beta A1): disease-causing germline mutation(s), PMID:21686330 PMID:24384146
- CRYBA2 (crystallin beta A2): disease-causing germline mutation(s), PMID:23508780
- CRYBB1 (crystallin beta B1): disease-causing germline mutation(s), PMID:18432316 PMID:17460281 PMID:24384146
- CRYBB2 (crystallin beta B2): disease-causing germline mutation(s), PMID:19649175 PMID:24384146
- CRYBB3 (crystallin beta B3): disease-causing germline mutation(s), PMID:23508780 PMID:15914629
- CRYGC (crystallin gamma C): disease-causing germline mutation(s), PMID:18618005 PMID:24384146
- CRYGD (crystallin gamma D): disease-causing germline mutation(s), PMID:21031598 PMID:26147294 PMID:24384146
- EPHA2 (EPH receptor A2): disease-causing germline mutation(s), PMID:24014202
- FYCO1 (FYVE and coiled-coil domain autophagy adaptor 1): disease-causing germline mutation(s), PMID:21636066 PMID:24384146
- GJA3 (gap junction protein alpha 3): disease-causing germline mutation(s), PMID:16234473 PMID:20431721 PMID:21552498
- GJA8 (gap junction protein alpha 8): disease-causing germline mutation(s), PMID:14627691 PMID:24384146
- MIP (major intrinsic protein of lens fiber): disease-causing germline mutation(s), PMID:21245956 PMID:21647270 PMID:24384146
- NHS (NHS actin remodeling regulator): disease-causing germline mutation(s), PMID:19414485 PMID:24968223 PMID:24384146
- UNC45B (unc-45 myosin chaperone B): disease-causing germline mutation(s), PMID:24549050
- WFS1 (wolframin ER transmembrane glycoprotein): disease-causing germline mutation(s), PMID:23531866

Disease: Early-onset nuclear cataract
Identifier: ORPHA:98991
Parent terms: is a Early-onset zonular cataract
